Organism: Homo sapiens
Source: Enrichr library TargetScan microRNA 2017
Set type: predicted targets of a microRNA
Resource: http://www.targetscan.org/

Genes (860):
AASS, ABCB8, ABCB9, ABCD1, ABLIM1, ABLIM2, ABR, ACAP2, ACKR2, ACOXL, ACTMAP, ACVR1C, ADAMTS17, ADCY9, ADCYAP1R1, ADIPOQ, ADPRHL1, AGER, AGPAT3, AIFM2, AK3, AKAP12, AKIP1, AKT2, ALDH1B1,
ALDH3B2, ALG9, ALS2CL, ANAPC16, ANGEL2, ANKRD54, ANO7, AP1M2, AP3M2, AP3S2, APOOL, ARB2A, ARFGAP2, ARFRP1, ARHGEF11, ARHGEF9, ARID3A, ARMC7, ARPIN-AP3S2, ARSA, ARX, ASB16, ATCAY, ATF7IP2, ATG12,
ATG13, ATG2B, ATG4B, ATG9A, ATOH8, ATP1B2, ATP2A1, ATP2A2, ATP2A3, ATP2B2, ATP6V0D2, ATP7A, ATPAF1, ATXN7L3, AXIN2, BARHL1, BARX1, BAZ2A, BBS1, BBS5, BCKDHB, BCL11B, BCL9L, BCR, BICRAL,
BLOC1S1, BLOC1S3, BMP7, BMP8A, BMP8B, BRD4, BRSK2, BTBD2, BTG1, C10orf55, C11orf21, C11orf96, C17orf75, C19orf12, C1QL1, C1QL4, C1QTNF1, C1QTNF6, C1RL, C4orf51, C8orf44, C8orf82, CA11, CA5B, CABP1,
CACNA1H, CACNG7, CADM3, CALB2, CALN1, CAMKK1, CAPN5, CARD8, CARD9, CBARP, CBFA2T2, CBLN1, CBX7, CCDC122, CCDC144A, CCDC27, CCDC71L, CCDC74B, CCL5, CCND1, CCNJL, CCNYL1, CD8A, CD99L2, CDC6,
CDH22, CDIP1, CDK2AP2, CDON, CDS2, CELF2, CENPB, CENPBD1P, CENPP, CEP170B, CEP63, CFAP263, CFLAR, CHAF1A, CHST12, CIAO3, CIB3, CLDN4, CLN8, CLYBL, CNBP, CNIH2, CNNM2, CNTNAP2, COL26A1,
COL6A2, COLGALT2, COX19, CPLANE2, CPZ, CRB2, CRKL, CRTAP, CRTC1, CRYBB3, CSAD, CSF1, CSK, CST7, CTXN1, CUL1, CX3CL1, CXCL12, CXCL16, CYB5R3, CYCS, CYCSP5, CYP1A2, CYP26B1, CYP51A1,
CYS1, DAND5, DBNDD1, DCANP1, DDA1, DGAT1, DGKI, DGKZ, DHDDS, DHRS12, DIDO1, DIRAS2, DLG4, DLGAP1, DNAAF9, DNAH2, DNAJA3, DNAJB2, DNM2, DOT1L, DPF1, DPYSL2, DPYSL5, DRC3, DTNB,
DTNBP1, DTX3, ECE1, ECM1, EFNA2, EIF3B, ELFN2, ELP3, EN1, EP400, EPN1, ERC1, ERCC4, ERF, ERI1, ERVFRD-1, ETV5, ETV6, EVI5, EXOC7, EXOSC6, EXTL1, FA2H, FAAP20, FADS1,
FAIM2, FAM163A, FAM167A, FAM219A, FAM50A, FAM50B, FAM53C, FAM78A, FAM89A, FAN1, FASN, FBRSL1, FBXL16, FBXL19, FBXL20, FBXL8, FCHO1, FECH, FERMT1, FERMT3, FGD5, FIBCD1, FJX1, FKBP7, FLCN,
FLNB, FLVCR1, FLYWCH1, FOSL2, FOXA2, FOXD4, FOXD4L3, FOXD4L4, FOXD4L5, FOXD4L6, FOXI2, FOXL2NB, FOXP4, FURIN, FUS, FUT5, GAB2, GALNT9, GAPT, GAPVD1, GBP6, GDF11, GET1, GGCX, GGT6,
GIGYF1, GINS3, GINS4, GJA3, GLG1, GM2A, GMEB2, GNAO1, GNAQ, GNG4, GNPTG, GOLGA7B, GP1BB, GPAT4, GPRIN1, GPSM1, GRAMD1A, GRAMD4, GRIP2, GRK2, GTF2E1, GTPBP1, H2AJ, HACD3, HAP1,
HAPLN4, HAUS3, HAUS5, HCFC1, HDAC2, HEG1, HELZ2, HIF3A, HNF4A, HOMEZ, HOOK3, HOXA7, HOXB13, HOXB4, HOXB9, HOXC13, HPSE, HS3ST5, HS3ST6, HSPB6, HTT, HUS1, IBA57, ICA1L, IER2,
IFNAR1, IFNLR1, IGF1R, IGF2BP2, IGSF21, IL17RA, IL17REL, IL21R, IL6R, ILF3, INF2, ING5, INS, INSIG1, INSR, IQCE, IRAK4, IRGQ, ISLR2, ISM2, ITGB4, ITPK1, IVL, JAKMIP3, JPH2,
JRK, KAAG1, KATNIP, KCNAB3, KCNE1, KCNIP3, KCNK10, KCNN3, KCTD15, KCTD19, KDELR2, KDM8, KIAA0825, KIAA1549, KIAA1671, KIAA2013, KIF13B, KIF1C, KIF20B, KIF21B, KIF3A, KLHDC10, KREMEN1, KRT80, KRTAP10-1,
KRTAP5-7, LAMP5, LASP1, LDAF1, LDB1, LETM1, LHPP, LIN28A, LINC02693, LINC02897, LINC02902, LINC03122, LMNB2, LMTK1, LMTK2, LMX1B, LONP2, LPCAT3, LPP, LRATD1, LRATD2, LRP12, LRPAP1, LRRC15, LRRC25,
LRRC3, LRRC47, LRRC4B, LRRC59, LRRC75B, LRRK1, LRRN4CL, LSG1, LSP1, LTBP4, LY9, LYL1, MAF, MAGIX, MAMLD1, MAP4, MAPK3, MAPK9, MAPKBP1, MAPRE3, MAU2, MAX, MBD3, MBP, MCAM,
MCCC2, MCTS1, MCUR1, MDGA1, MDM2, MED16, MEFV, MELTF, METTL6, METTL8, MGLL, MICAL3, MIR1915HG, MKI67, MKNK1, MKNK2, MLPH, MMEL1, MMP25, MNT, MOBP, MORN4, MPHOSPH8, MPIG6B, MPPED2,
MPRIP, MRPL44, MSI1, MSI2, MSMO1, MTFMT, MXD4, MYEF2, MYL11, MYL9, MYO1A, MYO1G, MYOD1, MYORG, NAA25, NANOG, NANOS2, NCKIPSD, NCLN, NCS1, NDOR1, NEK2, NFATC1, NFE2L1, NFIX,
NKX2-3, NLGN3, NLRC3, NMNAT2, NOP14, NOS3, NOTUM, NR5A1, NRARP, NRXN2, NSD2, NSFL1C, NTN1, NUDT4, NUP43, NUTM2G, NXN, NXPE3, OGFOD3, OLFML2A, OPA3, OPCML, OR51E2, OTULIN, OTX1,
PACS2, PACSIN2, PADI1, PAK2, PAK6-AS1, PALM, PAPOLG, PARD6G, PARN, PAX2, PCBP3, PCDHB11, PCSK1, PDE6B, PDK2, PDX1, PGAP1, PGCKA1, PHACTR4, PHETA2, PHF13, PHKG2, PHOX2A, PI4KB, PIK3CD,
PIP5K1C, PITX1, PLA2G4E, PLAU, PLCXD1, PLIN1, PLVAP, PLXNA4, PMM2, PNMA8B, PNOC, POLH, POLR2L, PPARA, PPM1D, PPM1G, PRDM16, PRDM2, PRELP, PRIMA1, PRKCG, PRKCSH, PRODH, PROZ, PSPH,
PTCHD4, PTGIS, PTMA, PTPN3, PTPN5, PUM1, PXDN, PXMP2, PXN, QRICH2, RAB11B, RAB11FIP3, RAB20, RAB22A, RAB33B, RALGPS1, RANBP3, RAPGEF2, RASA4, RASAL1, RASL10B, RASSF2, RAVER2, RAX, RBFA,
RBM3, RBM33, RBM42, RBM43, RCN1, REEP2, RELL1, REM2, REPS2, REXO1, RFLNB, RFX1, RFXAP, RGS19, RHO, RHOF, RHPN1, RIC8A, RILPL1, RIPPLY3, RNF166, RP9, RPL27A, RPP25, RPP30,
RPRM, RPTOR, RRAD, RRM2, RRP15, RTL3, SAMD10, SAMD12, SAMD9L, SASH1, SCAI, SCAMP4, SCD5, SCGB3A1, SCRT2, SDE2, SDK2, SEC13, SEC14L1, SEC14L2, SEMA6B, SENP5, SEPTIN5, SERF1A, SERF1B,
SERPINB9, SERTAD2, SETBP1, SFN, SGMS1, SH2B1, SH2B3, SHANK3, SHB, SHC1, SHISA2, SHISA6, SHISA7, SHISAL1, SHOX, SHROOM3, SIRAL2, SIX2, SKI, SLC12A2, SLC17A9, SLC1A2, SLC22A23, SLC25A22, SLC25A25,
SLC25A4, SLC25A45, SLC27A1, SLC29A4, SLC35B4, SLC35E2A, SLC37A2, SLC48A1, SLC5A2, SLC66A3, SLC7A5, SLC7A8, SLC9A4, SLU7, SMC5, SMIM24, SMU1, SMURF1, SNAP23, SNAP29, SNAPC3, SNX15, SNX22, SOCS4, SORCS2,
SOX10, SOX11, SOX12, SOX21, SPATS2L, SPI1, SPPL2B, SPTLC3, SRCIN1, SRL, SRPRA, SS18, ST3GAL2, ST6GAL2, ST8SIA2, ST8SIA4, STAC2, STAT5B, STK17B, STK4, STRN4, SUFU, SUSD6, SVOP, SYT11,
SYT7, TADA2B, TADA3, TAF5L, TAF8, TANC2, TATDN2, TBC1D13, TBC1D22A, TBC1D7, TBCC, TCF19, TCF3, TECPR2, TENM4, TERT, TFAP2A, TFAP2C, TGIF2, THAP3, THEM4, THRA, TIMM13, TJAP1, TLCD5,
TLE3, TMC8, TMEM102, TMEM105, TMEM163, TMEM184A, TMEM240, TMEM25, TMEM268, TMEM43, TNFRSF10B, TNFRSF19, TNFRSF9, TNFSF12-TNFSF13, TNFSF13, TNKS, TNNI1, TNNT1, TNRC6C, TOM1L2, TOR1AIP2, TOR1B, TOR4A, TP73, TPCN2,
TPD52L2, TPM3, TPPP, TPRN, TRAF6, TRAF7, TRAPPC2, TRARG1, TRIM25, TRIM29, TRIM31, TRIM41, TRIM5, TRIM6, TRMT2B, TRMT9B, TSC1, TSKU, TSPAN14, TSPAN18, TSPAN31, TSPAN9, TTBK1, TTC14, TTC22,
TTC39C, TTLL10, TTYH3, TULP4, TXNDC15, UBALD1, UBE2L3, UBE2O, UBOX5, UBXN11, UGDH, UGGT1, UMODL1, UMPS, UROC1, USP19, USP2, USP36, USP48, UST, UTP11, VASH2, VAX1, VENTX, VGF,
VKORC1, VMA21, VMAC, VPS26C, VPS37B, VTI1A, VWA1, WDR38, WDR45B, WDR55, WSCD1, WWOX, XXYLT1, XYLT1, YJEFN3, YPEL5, ZBED1, ZBTB3, ZBTB39, ZBTB47, ZBTB7A, ZC3H12D, ZC3H18, ZC3H4, ZC3H6,
ZCCHC14, ZCCHC3, ZDBF2, ZDHHC3, ZFAT, ZFP41, ZFTA, ZFYVE28, ZKSCAN7, ZNF264, ZNF276, ZNF445, ZNF488, ZNF493, ZNF497, ZNF503, ZNF516, ZNF529, ZNF543, ZNF598, ZNF609, ZNF616, ZNF737, ZNF76, ZNF770,
ZNF780B, ZNF783, ZNF785, ZNF816-ZNF321P, ZNF835, ZNF853, ZNF865, ZSCAN22, ZYX, ZZEF1

Set: hsa-miR-3656
